Gene list: recurrent bacterial infections
Species: Homo sapiens
Database: Harmonizome dataset GWASdb SNP-Phenotype Associations
Description: Increased susceptibility to bacterial infections, as manifested by recurrent episodes of bacterial infection. (Human Phenotype Ontology, HP_0002718)
Link: http://jjwanglab.org/gwasdb/gwasdb2/gwasdb2/go_trait/HP:0002718
Set type: phenotype
Association: gene-phenotype associations by manual GWAS curation
Measurement: genetic association by data aggregation from genome-wide association and other genetic association studies

Genes (74):
ARHGAP26 SLC14A2 DYNC2H1 C2CD2 IL2RB ARHGEF37 STXBP5 PARD3B DSCAM DCUN1D5 CDH13 NAA60 DUSP14 ZFPM2 ZNF229 VWA8 MYO1D CHN1 AHCYL2 SPON1 FHIT CD226 GFOD1 AKNAD1 ACBD6
DNAH11 ST6GALNAC3 BCL2L11 PTPRD XYLT1 NCKAP5 UBXN11 ANO2 SAMD4A UBASH3B KCNAB1 GABRB1 PLS1 RBL2 SGIP1 COL12A1 SDK1 AKR1C3 ARAP2 NACC2 UBA6 ERBB4 KLF12 NPAS3 LEKR1
CSMD1 REPS2 VSTM2A SGMS1 SOX6 TMEM51 ZNF318 C17orf78 IGSF21 MAGI1 LRP1B GEMIN7 SCD5 MRRF SLIT3 GALNT13 DNAH8 BMAL1 CCDC148 LHFPL6 LRP2 RANBP3L ERP44 RBFOX1
